Organism: Rattus norvegicus
Source: miEAA, GO Annotations indirect mature

microRNAs (5):
rno-miR-130b-3p, rno-miR-139-5p, rno-miR-290, rno-miR-29a-3p, rno-miR-30a-5p

microRNA set: ciliary basal body (GO:0036064)
